Organism: Homo sapiens
Source: Harmonizome dataset COMPARTMENTS Text-mining Protein Localization Evidence Scores
Set type: cellular component
Association: protein-cellular component associations from automated text-mining of biomedical literature
Measurement: association by text-mining

Genes (17):
CCNE2, CCNE1, CHD8, FBXO5, CCNA2, GMNN, CDT1, CDK2, CDC6, CCND1, CDC20, GSK3B, PLK1, CDK4, CDK1, CDKN1A, HRAS

Gene set: cyclin e2-cdk2 complex
A protein complex consisting of cyclin E2 and cyclin-dependent kinase 2 (CDK2). Cyclins are characterized by periodicity in protein abundance throughout the cell cycle. Cyclin-dependent kinases represent a family of serine/threonine protein kinases that become active upon binding to a cyclin regulatory partner. (Gene Ontology, GO_0097135)
